# GO0002326 b cell lineage commitment

Organism: Rattus norvegicus
Source: miEAA, miRWalk GO mature

microRNAs (8):
- rno-miR-30d-5p
- rno-miR-30c-5p
- rno-miR-30a-5p
- rno-miR-30b-5p
- rno-miR-30e-5p
- rno-miR-1-3p
- rno-miR-15b-5p
- rno-miR-16-5p
